# PCSK9-LDLR complex

Organism: Gallus gallus
Source: Gene Ontology annotations
Aspect: cellular component
Evidence codes: IEA electronic annotation

A protein complex consisting of the serine protease PCSK9 (proprotein convertase subtilisin/kexin-9) and a low-density lipoprotein receptor (LDLR). Interaction typically occurs through the epidermal growth factor-like repeat A (EGF-A) domain of the LDLR, and complex formation promotes degradation of the LDLR through the endosome/lysosome pathway.

Genes annotated directly (1):
- PCSK9 (proprotein convertase subtilisin/kexin type 9): part of, IEA

Identifier: GO:1990666
Synonyms: PCSK9.LDLR complex; PCSK9/LDL-R complex; PCSK9:low-density lipoprotein receptor complex
Parent terms: is a protein-containing complex
